Organism: Mus musculus
Source: Enrichr library MGI Mammalian Phenotype 2017
Set type: genes associated with a phenotype

Genes (24):
Actr3, Alpi, Aurka, Capn2, Cdh1, Cdk8, Cox7b, Cttn, Emg1, Esco2, Gmnn, Hormad1, Kif11, Mybbp1a, Pcyt1a, Pla2g3, Plod3, Ppp1cc, Rbm19, Rbx1, Rpl38, Srsf3, Tead4, Xab2

Gene set: MP:0009781 abnormal preimplantation embryo development
